Organism: Homo sapiens
Source: Probes & Drugs

Targets (4):
- LEF: biochemical pActivity 4.6
- LMNA (lamin A/C): biochemical pActivity 6.75
- SLC22A6 (solute carrier family 22 member 6): cellular pActivity 6.39
- SLC22A8 (solute carrier family 22 member 8): inhibitor

Compound: ADIPIC ACID
